# GOBP_AUTOSOME_GENOMIC_IMPRINTING

Organism: Mus musculus
Source: MSigDB 2026.2.Mm, GO biological process

autosome genomic imprinting

Members (8):
Dnmt3a Dnmt3l Dnmt3b Mycn Pik3ca Zfp57 Gsk3a Gsk3b

Exact source: GO:0141068
